microRNA set: neurotransmitter catabolic process (GO:0042135)
Species: Homo sapiens
Database: miEAA, GO Annotations indirect mature

microRNAs (54):
- hsa-miR-4252
- hsa-miR-4529-3p
- hsa-miR-4437
- hsa-miR-6781-3p
- hsa-miR-155-5p
- hsa-miR-6727-3p
- hsa-miR-147b-3p
- hsa-miR-1343-3p
- hsa-miR-4520-3p
- hsa-miR-520d-5p
- hsa-miR-1976
- hsa-miR-210-3p
- hsa-miR-23a-5p
- hsa-miR-143-3p
- hsa-miR-516a-3p
- hsa-miR-1283
- hsa-miR-939-3p
- hsa-miR-7162-5p
- hsa-miR-6852-5p
- hsa-miR-122-3p
- hsa-miR-516b-3p
- hsa-miR-335-5p
- hsa-miR-4520-5p
- hsa-miR-520a-5p
- hsa-miR-6088
- hsa-miR-30c-5p
- hsa-miR-365a-5p
- hsa-miR-6747-3p
- hsa-miR-3199
- hsa-miR-4722-3p
- hsa-miR-4297
- hsa-miR-29a-3p
- hsa-miR-192-5p
- hsa-miR-365b-5p
- hsa-miR-4770
- hsa-miR-4709-3p
- hsa-miR-6783-3p
- hsa-miR-561-5p
- hsa-miR-5088-5p
- hsa-miR-877-3p
- hsa-miR-7850-5p
- hsa-miR-5581-5p
- hsa-miR-4520-2-3p
- hsa-miR-215-5p
- hsa-miR-4279
- hsa-miR-8052
- hsa-miR-3188
- hsa-miR-2682-3p
- hsa-miR-524-5p
- hsa-miR-525-5p
- hsa-miR-24-3p
- hsa-miR-23b-5p
- hsa-miR-6742-3p
- hsa-miR-6847-3p
